# PMC1892626__F3

Organism: Homo sapiens
Source: Harmonizome dataset PFOCR Pathway Figure Associations 2023
Set type: pathway

Regulation of hypoxia-inducible factor-1A (HIF-1A) and drug interventions currently in use (Pathway Figure Optical Character Recognition, )

Genes (7):
CXCR4, EGF, EGFR, MTOR, PTEN, TGFA, VHL

Study: PMC1892626
Link: https://pfocr.wikipathways.org/figures/PMC1892626__F3.html
